Organism: Drosophila melanogaster
Source: FlyEnrichr library GO Biological Process GeneRIF
Set type: genes linked to the term through PubMed papers that mention both

Genes (9):
- Calx (Na/Ca-exchange protein)
- Nha2 (Na[+]/H[+] hydrogen antiporter 2)
- ppk (pickpocket)
- Akh (Adipokinetic hormone)
- Nha1 (Na[+]/H[+] hydrogen antiporter 1)
- 192347
- mir-bft (bereft)
- ppk28 (pickpocket 28)
- AkhR (Adipokinetic hormone receptor)

Set: cellular sodium ion homeostasis (GO:0006883)
